microRNA set: RPL26P30
Species: Homo sapiens
Database: miEAA, NPInter precursor

microRNAs (5):
- hsa-mir-6766
- hsa-mir-194-2
- hsa-mir-6838
- hsa-mir-191
- hsa-mir-24-1
